Gene list: motor neuron axon guidance (GO:0008045)
Species: Danio rerio
Database: FishEnrichr library GO Biological Process GeneRIF
Set type: genes linked to the term through PubMed papers that mention both

Genes (16):
ccdc80, ntn1a, cntn2, foxc1a, plxna3, pcdh18b, vegfc, hif1ab, dcc, e2f7, flt4, notum2, nrp1a, chn1, sema4d, 192346
